GO term: glucosylceramidase activity
Species: Bos taurus
Database: Gene Ontology annotations
Description: Catalysis of the reaction: D-glucosyl-N-acylsphingosine + H2O = D-glucose + N-acylsphingosine.
Identifier: GO:0004348
Parent terms: is a glycosylceramidase activity
Aspect: molecular function
Evidence codes: IBA biological aspect of ancestor; IEA electronic annotation; ISS sequence or structural similarity

Genes annotated directly (4):
- GBA1 (glucosylceramidase beta 1): enables, IEA; ISS; IBA
- LCTL (lactase like): enables, IEA
- GBA2 (glucosylceramidase beta 2): enables, IEA
- GBA3 (glucosylceramidase beta 3): enables, IEA
